Set: PMC7382940-peerj-08-9530-s001.xlsx-Sheet1-Stromal-up
Species: Homo sapiens
Database: Enrichr library Rummagene signatures
Study: PMC7382940
Set type: gene sets mined from supplementary tables of open-access papers
Resource: https://rummagene.com/

Labelled up (41):
SLC44A5, LGSN, PITX2, MYCN, CRLF1, MAGEA4, MAGEA11, MAGEA3, CASKIN1, ENO3, MAGEA9, PODXL2, MAGEA10, SLC14A2, RCOR2, AKR7A3, MAGEA12, WNK2, CALCA, MAGEA9B, MAGEA2B, B4GALNT4, FGG, BPIFB2, COL25A1,
BARX1, KIF1A, TMEM59L, TFF1, CABYR, AKR7L, MAGEA2, CPS1, MAGEA6, MAGEA8, BPIFA1, SLC16A14, HOXC13, AKR7A2, MSMB, MAGEA1
